Organism: Homo sapiens
Source: Enrichr library PFOCR Pathways 2023
Set type: genes read from a pathway figure of a published paper
Resource: https://pfocr.wikipathways.org/

Genes (35):
BAD, BCL2L1, CAT, CCL12, CCL2, CD40LG, CXCL1, CXCL2, DIO1, EGF, ESR2, FOS, IL4, INSR, JUN, KDR, MAPK10, MAPK4, MDM2, MET, MTOR, MYC, NOS3, PIM1, PLAU,
PPARA, PPARG, PRKCA, PRKCE, PTEN, RB1, RELA, RXRA, TP53, VEGFA

Set: PMC7366109 F5
Study: PMC7366109
